Organism: Homo sapiens
Source: Enrichr library Orphanet Augmented 2021
Set type: genes associated with a disease
Resource: http://www.orphadata.org/

Genes (101):
- A4GALT (alpha 1,4-galactosyltransferase (P1PK blood group))
- ACTN4 (actinin alpha 4)
- ADAM9 (ADAM metallopeptidase domain 9)
- AGRN (agrin)
- ANXA2 (annexin A2)
- AVPI1 (arginine vasopressin induced 1)
- BAG3 (BAG cochaperone 3)
- BCAR1 (BCAR1 scaffold protein, Cas family member)
- BCAR3 (BCAR3 adaptor protein, NSP family member)
- BMP1 (bone morphogenetic protein 1)
- CARD10 (caspase recruitment domain family member 10)
- CAV1 (caveolin 1)
- CAVIN1 (caveolae associated protein 1)
- CAVIN3 (caveolae associated protein 3)
- CCN1 (cellular communication network factor 1)
- CCND1 (cyclin D1)
- CD151 (CD151 molecule (Raph blood group))
- CD276 (CD276 molecule)
- CD63 (CD63 molecule)
- CDC42EP1 (CDC42 effector protein 1)
- CEP170B (centrosomal protein 170B)
- CNOT12 (CCR4-NOT transcription complex subunit 12)
- CTTN (cortactin)
- CYFIP1 (cytoplasmic FMR1 interacting protein 1)
- ECM1 (extracellular matrix protein 1)
- EHD2 (EH domain containing 2)
- EMP1 (epithelial membrane protein 1)
- EPAS1 (endothelial PAS domain protein 1)
- EPHA2 (EPH receptor A2)
- FAM114A1 (family with sequence similarity 114 member A1)
- FKBP9 (FKBP prolyl isomerase 9)
- FOSL1 (FOS like 1, AP-1 transcription factor subunit)
- FSTL3 (follistatin like 3)
- GIPC1 (GIPC PDZ domain containing family member 1)
- GNG12 (G protein subunit gamma 12)
- HDLBP (high density lipoprotein binding protein)
- HSPB1 (heat shock protein family B (small) member 1)
- HSPG2 (heparan sulfate proteoglycan 2)
- ID1 (inhibitor of DNA binding 1)
- IGFBP6 (insulin like growth factor binding protein 6)
- IL17RC (interleukin 17 receptor C)
- ITGA3 (integrin subunit alpha 3)
- ITGB5 (integrin subunit beta 5)
- KDELR2 (KDEL endoplasmic reticulum protein retention receptor 2)
- KIF1C (kinesin family member 1C)
- LAMB2 (laminin subunit beta 2)
- LAMB3 (laminin subunit beta 3)
- LAMC1 (laminin subunit gamma 1)
- LIF (LIF interleukin 6 family cytokine)
- LMNA (lamin A/C)
- LURAP1L (leucine rich adaptor protein 1 like)
- MICALL2 (MICAL like 2)
- MYO1C (myosin IC)
- MYOF (myoferlin)
- NBL1 (NBL1, DAN family BMP antagonist)
- NECTIN2 (nectin cell adhesion molecule 2)
- NIBAN2 (niban apoptosis regulator 2)
- NQO1 (NAD(P)H quinone dehydrogenase 1)
- NR2F2 (nuclear receptor subfamily 2 group F member 2)
- P4HA2 (prolyl 4-hydroxylase subunit alpha 2)
- P4HB (prolyl 4-hydroxylase subunit beta)
- PHLDA2 (pleckstrin homology like domain family A member 2)
- PHLDA3 (pleckstrin homology like domain family A member 3)
- PLOD1 (procollagen-lysine,2-oxoglutarate 5-dioxygenase 1)
- PLOD3 (procollagen-lysine,2-oxoglutarate 5-dioxygenase 3)
- PPIC (peptidylprolyl isomerase C)
- PXDC1 (PX domain containing 1)
- QSOX1 (quiescin sulfhydryl oxidase 1)
- RAB13 (RAB13, member RAS oncogene family)
- RHBDF1 (rhomboid 5 homolog 1)
- RHOC (ras homolog family member C)
- RND3 (Rho family GTPase 3)
- RRBP1 (ribosome binding protein 1)
- S100A13 (S100 calcium binding protein A13)
- S100A16 (S100 calcium binding protein A16)
- S100A2 (S100 calcium binding protein A2)
- S100A3 (S100 calcium binding protein A3)
- SDC1 (syndecan 1)
- SDC4 (syndecan 4)
- SERPINE1 (serpin family E member 1)
- SERPINH1 (serpin family H member 1)
- SHB (SH2 domain containing adaptor protein B)
- SHC1 (SHC adaptor protein 1)
- SMTN (smoothelin)
- SPR (sepiapterin reductase)
- SQSTM1 (sequestosome 1)
- SRPX2 (sushi repeat containing protein X-linked 2)
- STEAP3 (STEAP3 metalloreductase)
- SYDE1 (synapse defective Rho GTPase activating protein 1)
- SYNC (syncoilin, intermediate filament protein)
- TAX1BP3 (Tax1 binding protein 3)
- TEAD4 (TEA domain transcription factor 4)
- TM4SF1 (transmembrane 4 L six family member 1)
- TMEM51 (transmembrane protein 51)
- TMEM54 (transmembrane protein 54)
- TNFRSF12A (TNF receptor superfamily member 12A)
- TRIP10 (thyroid hormone receptor interactor 10)
- TRIP6 (thyroid hormone receptor interactor 6)
- TSPAN4 (tetraspanin 4)
- TUBB6 (tubulin beta 6 class V)
- WWTR1 (WW domain containing transcription regulator 1)

Set: Autosomal recessive Emery-Dreifuss muscular dystrophy ORPHA:98855
